immature B cell differentiation
Homo sapiens, Gene Ontology annotations

The process in which a precursor cell type acquires the specialized features of an immature B cell.

Identifier: GO:0002327
Synonyms: immature B lymphocyte differentiation; immature B-cell differentiation; immature B-lymphocyte differentiation
Parent terms: is a B cell differentiation
Child terms with annotated genes: pre-B cell differentiation (6); transitional stage B cell differentiation (1)
Aspect: biological process
Evidence codes: IDA direct assay; IEA electronic annotation; ISS sequence or structural similarity

Genes annotated directly (6):
- FNIP1 (folliculin interacting protein 1): involved in, ISS
- IRF2BP2 (interferon regulatory factor 2 binding protein 2): involved in, IDA PMID:27016798
- KIT (KIT proto-oncogene, receptor tyrosine kinase): involved in, ISS; IEA
- SPI1 (Spi-1 proto-oncogene): involved in, IEA
- SPIB (Spi-B transcription factor): involved in, IEA
- SYVN1 (synoviolin 1): involved in, ISS

Further genes annotated to more specific terms (7):
- TRAF3IP2 (TRAF3 interacting protein 2)
- LRRC8A (leucine rich repeat containing 8 VRAC subunit A)
- CFB (complement factor B)
- RAG1 (recombination activating 1)
- RAG2 (recombination activating 2)
- ATM (ATM serine/threonine kinase)
- IGHM (immunoglobulin heavy constant mu)
